GO term: regulation of presynapse assembly
Species: Rattus norvegicus
Database: Gene Ontology annotations
Description: Any process that modulates the frequency, rate or extent of presynapse assembly.
Identifier: GO:1905606
Synonyms: regulation of presynapse biogenesis; regulation of presynaptic terminal assembly
Parent terms: is a regulation of synapse assembly; is a regulation of presynapse organization
Regulates: regulates presynapse assembly
Child terms with annotated genes: negative regulation of presynapse assembly (2); positive regulation of presynapse assembly (2)
Aspect: biological process
Evidence codes: IBA biological aspect of ancestor; IDA direct assay; IEA electronic annotation; IMP mutant phenotype; ISO sequence orthology

Genes annotated directly (11):
- Arf6 (ARF GTPase 6): involved in, IDA (occurs in glutamatergic synapse; occurs in hippocampal formation) PMID:16672654; IMP (occurs in glutamatergic synapse; occurs in hippocampal formation) PMID:16672654
- Farp1 (FERM, ARH/RhoGEF and pleckstrin domain protein 1): involved in, IDA (occurs in glutamatergic synapse; occurs in hippocampal formation) PMID:23209303; IMP (occurs in glutamatergic synapse; occurs in hippocampal formation) PMID:23209303
- Gpc4 (glypican 4): involved in, IDA (occurs in hippocampal formation) PMID:23911103; IMP (occurs in hippocampal formation) PMID:23911103
- Grid2 (glutamate ionotropic receptor delta type subunit 2): involved in, IDA (occurs in glutamatergic synapse; occurs in cerebellum) PMID:20395510; IMP (occurs in glutamatergic synapse; occurs in cerebellum) PMID:20395510; IDA (occurs in glutamatergic synapse; occurs in hippocampal formation) PMID:21410790; IMP (occurs in glutamatergic synapse; occurs in hippocampal formation) PMID:21410790
- Lrfn3 (leucine rich repeat and fibronectin type III domain containing 3): involved in, IDA (occurs in glutamatergic synapse; occurs in hippocampal formation) PMID:27480238; IMP (occurs in glutamatergic synapse; occurs in hippocampal formation) PMID:27480238
- Lrfn4 (leucine rich repeat and fibronectin type III domain containing 4): involved in, IBA; IEA; ISO
- Lrfn5 (leucine rich repeat and fibronectin type III domain containing 5): involved in, IBA; IEA; ISO
- Lrrc4b (leucine rich repeat containing 4B): involved in, IDA (occurs in glutamatergic synapse; occurs in hippocampal formation) PMID:19252495; IMP (occurs in glutamatergic synapse; occurs in hippocampal formation) PMID:19252495; IBA
- Lrrtm1 (leucine rich repeat transmembrane neuronal 1): involved in, IDA (occurs in glutamatergic synapse; occurs in hippocampal formation) PMID:19285470; IMP (occurs in glutamatergic synapse; occurs in hippocampal formation) PMID:19285470
- Nlgn2 (neuroligin 2): involved in, IDA (occurs in pons) PMID:10892652; IDA (occurs in cerebellum) PMID:10892652; IMP (occurs in pons) PMID:10892652; IMP (occurs in cerebellum) PMID:10892652
- Ntrk3 (neurotrophic receptor tyrosine kinase 3): involved in, IDA (occurs in glutamatergic synapse; occurs in hippocampal formation) PMID:21262467; IMP (occurs in glutamatergic synapse; occurs in hippocampal formation) PMID:21262467

Genes annotated directly: involved in, ISO (14):
- Ntng2 (netrin G2)
- Nrxn1 (neurexin 1)
- Mdga2 (MAM domain containing glycosylphosphatidylinositol anchor 2)
- Nrg1 (neuregulin 1)
- Il1rapl1 (interleukin 1 receptor accessory protein-like 1)
- Eif4g1 (eukaryotic translation initiation factor 4 gamma 1)
- Il1rap (interleukin 1 receptor accessory protein)
- Mdga1 (MAM domain containing glycosylphosphatidylinositol anchor 1)
- Slitrk3 (SLIT and NTRK-like family, member 3)
- Il1rapl2 (interleukin 1 receptor accessory protein-like 2)
- Fzd1 (frizzled class receptor 1)
- Lrrtm3 (leucine rich repeat transmembrane neuronal 3)
- Clstn3 (calsyntenin 3)
- Igsf11 (immunoglobulin superfamily, member 11)

Genes annotated directly: involved in, IEA; ISO (7):
- App (amyloid beta precursor protein)
- Cbln1 (cerebellin 1 precursor)
- Slitrk1 (SLIT and NTRK-like family, member 1)
- Slitrk2 (SLIT and NTRK-like family, member 2)
- Snca (synuclein alpha)
- Wnt3a (Wnt family member 3A)
- Wnt7a (Wnt family member 7A)

Further genes annotated to more specific terms (3):
- Nlgn1 (neuroligin 1)
- Dkk1 (dickkopf WNT signaling pathway inhibitor 1)
- Efnb3 (ephrin B3)
